GW869640
Homo sapiens, Probes & Drugs

Targets (8):
- TGFBR2 (transforming growth factor beta receptor 2): inhibitor; biochemical pActivity 6.12
- PRKD3 (protein kinase D3): inhibitor; biochemical pActivity 6.3
- DAPK3 (death associated protein kinase 3): inhibitor; biochemical pActivity 5.89
- PIK3CG (phosphatidylinositol-4,5-bisphosphate 3-kinase catalytic subunit gamma): inhibitor; biochemical pActivity 5.84
- ACVR1B (activin A receptor type 1B): inhibitor; biochemical pActivity 7.75
- PRKD2 (protein kinase D2): inhibitor; biochemical pActivity 6.72
- TGFBR1 (transforming growth factor beta receptor 1): inhibitor; biochemical pActivity 7.96; cellular pActivity 7.08
- PKN3 (protein kinase N3): inhibitor; biochemical pActivity 6.03
